# TROLEANDOMYCIN

Organism: Homo sapiens
Source: DSigDB
Evidence: approved drug, PubChem bioassay activity

Targets (4):
- CYP1A2 (cytochrome P450 family 1 subfamily A member 2)
- CYP2D6 (cytochrome P450 family 2 subfamily D member 6 (gene/pseudogene))
- CYP2C9 (cytochrome P450 family 2 subfamily C member 9)
- CYP3A4 (cytochrome P450 family 3 subfamily A member 4): IC50 16.0 uM; IC50 20.0 uM; IC50 33.0 uM
